# Pierson syndrome

Organism: Xenopus laevis
Source: Alliance of Genome Resources disease annotations
Evidence codes: IEA electronic annotation

A syndrome characterized by nephrotic syndrome with diffuse mesangial sclerosis, proteinuria, microcoria, absence of the pupillary dilator muscle in the iris, ciliary muscle atrophy, and abnormal eye development with lens-shape, retinal and corneal anomalies that has material basis in homozygous or compound heterozygous mutation in the LAMB2 gene on chromosome 3p21.

Associated genes (2):
- lamb2.L (laminin subunit beta 2 L homeolog): implicated via orthology, IEA based on LAMB2 (Hsa)
- lamb2.S (laminin subunit beta 2 S homeolog): implicated via orthology, IEA based on LAMB2 (Hsa)

Identifier: DOID:0060852
Synonyms: congenital nephrotic syndrome with ocular abnormalities and congenital myasthenic syndrome; microcoria and congenital nephrotic syndrome; microcoria-congenital nephrosis syndrome; microcoria-congenital nephrotic syndrome
Parent terms: is a autosomal recessive disease; is a nephrotic syndrome; is a pupil disease; is a Multiple Abnormalities; is a Eye Abnormalities
